# TG(18:0/20:5(5Z,8Z,11Z,14Z,17Z)/22:5(4Z,7Z,10Z,13Z,16Z))

Organism: Homo sapiens
Source: Harmonizome dataset HMDB Metabolites of Enzymes
Set type: metabolite
Association: protein-metabolite associations by manual literature curation
Measurement: association by literature curation

Genes (34):
APOA1, APOA4, APOA5, APOB, APOC3, APOE, CD36, CEL, CES1, CETP, CPT1A, CPT1B, CPT2, DGAT1, DGAT2, LIPA, LIPC, LIPE, LIPF, LIPG, LPL, MGLL, MOGAT1, MOGAT2, MOGAT3,
MTTP, P4HB, PLB1, PNLIP, PNLIPRP1, PNLIPRP2, PNPLA3, PNPLA4, SLC27A1

Link: http://www.hmdb.ca/metabolites/HMDB45389
